Organism: Homo sapiens
Source: miEAA, NPInter mature

microRNAs (2):
- hsa-miR-154-3p
- hsa-miR-487a-3p

microRNA set: NONHSAG010312
